TG(18:1(9Z)/20:5(5Z,8Z,11Z,14Z,17Z)/22:5(7Z,10Z,13Z,16Z,19Z))
Homo sapiens, Harmonizome dataset HMDB Metabolites of Enzymes

Link: http://www.hmdb.ca/metabolites/HMDB50238
Set type: metabolite
Association: protein-metabolite associations by manual literature curation
Measurement: association by literature curation

Genes (34):
APOA1 APOA4 APOA5 APOB APOC3 APOE CD36 CEL CES1 CETP CPT1A CPT1B CPT2 DGAT1 DGAT2 LIPA LIPC LIPE LIPF LIPG LPL MGLL MOGAT1 MOGAT2 MOGAT3
MTTP P4HB PLB1 PNLIP PNLIPRP1 PNLIPRP2 PNPLA3 PNPLA4 SLC27A1
